# PUM1

Organism: Homo sapiens
Source: miEAA, NPInter precursor

microRNAs (2):
hsa-mir-6838, hsa-mir-99a
